Organism: Homo sapiens
Source: Harmonizome dataset GO Biological Process Annotations 2023
Set type: biological process
Association: gene-biological process associations from curated gene annotations
Measurement: association by literature curation

Genes (16):
ABCA1, ABCG1, ARV1, GRAMD1A, GRAMD1B, GRAMD1C, GUCY2C, NPC1, NPC2, OSBP, OSBPL2, RELCH, SERAC1, STARD4, TSPO2, VPS4A

Set: intracellular sterol transport
The directed movement of sterols within cells. (Gene Ontology, GO_0032366)
Link: http://amigo.geneontology.org/amigo/term/GO_0032366
